# abnormal NK cell physiology

Organism: Mus musculus
Source: Mouse Genome Informatics, Mammalian Phenotype annotations of single-gene genotypes

any functional anomaly of a lymphocyte that can spontaneously kill a variety of target cells without prior antigenic activation via germline encoded activation receptors, and also regulate immune responses via cytokine release and direct contact with other cells

Genes whose perturbation gives this phenotype (67):
- 1700016L21Rik (RIKEN cDNA 1700016L21 gene): 1700016L21Rik<Tg(Itgax-HBEGF/EGFP)57Lan>/0 PMID:15644449
- Atf2 (activating transcription factor 2): Atf2<Tg(Gzma-Klra1)7Wum>/Atf2<+> PMID:10694580
- Bloc1s3 (biogenesis of lysosomal organelles complex-1, subunit 3): Bloc1s3<rp>/Bloc1s3<rp> PMID:7089489
- Bloc1s6 (biogenesis of lysosomal organelles complex-1, subunit 6, pallidin): Bloc1s6<pa>/Bloc1s6<pa> PMID:7089489
- Card11 (caspase recruitment domain family, member 11): Card11<m1Btlr>/Card11<m1Btlr>
- Cd244a (CD244 molecule A): Cd244a<Chip>/Cd244a<Chip> PMID:23162753; Cd244a<Chip>/Cd244a<+> PMID:23162753
- Cd247 (CD247 antigen): Cd247<tm1Tks>/Cd247<tm1Tks> PMID:11123272
- Cd28 (CD28 antigen): Cd28<tm1Mak>/Cd28<tm1Mak> PMID:15629449
- Cd96 (CD96 antigen): Cd96<tm1.1Mjs>/Cd96<tm1.1Mjs> PMID:24658051
- Cebpg (CCAAT/enhancer binding protein gamma): Cebpg<tm1Aki>/Cebpg<tm1Aki> PMID:10587348
- Cx3cr1 (C-X3-C motif chemokine receptor 1): Cx3cr1<tm1Ifc>/Cx3cr1<tm1Ifc> PMID:11544273; Cx3cr1<tm1Litt>/Cx3cr1<tm1Litt> PMID:16675847
- Cxcr4 (C-X-C motif chemokine receptor 4): Cxcr4<tm1.1Bala>/Cxcr4<+> PMID:21911833
- Elf4 (E74 like ETS transcription factor 4): Elf4<tm1Nim>/Elf4<tm1Nim> PMID:12387738
- Ets1 (Ets proto-oncogene 1, transcription factor): Ets1<tm2Jml>/Ets1<tm2Jml> PMID:9806641
- Fas (Fas cell surface death receptor): Fas<lpr>/Fas<lpr> PMID:9834083
- Fasl (Fas ligand): Fasl<gld>/Fasl<gld> PMID:9834083
- Fcer1g (Fc receptor, IgE, high affinity I, gamma polypeptide): Fcer1g<tm1Rav>/Fcer1g<tm1Rav> PMID:8313472; Fcer1g<tm1Tks>/Fcer1g<tm1Tks> PMID:9396764
- Flt3 (FMS-like tyrosine kinase 3): Flt3<m1Btlr>/Flt3<m1Btlr> PMID:20457904
- Fyn (Fyn proto-oncogene, Src family tyrosine kinase): Fyn<tm1Sor>/Fyn<tm1Sor> PMID:22683124
- Gab3 (growth factor receptor bound protein 2-associated protein 3): Gab3<em1Khoe>/Gab3<em1Khoe> PMID:31375526; Gab3<m1Khoe>/Gab3<m1Khoe> PMID:31375526
- Gadd45g (growth arrest and DNA-damage-inducible 45 gamma): Gadd45g<tm1Flv>/Gadd45g<tm1Flv> PMID:14691480
- Gfi1 (growth factor independent 1 transcription repressor): Gfi1<Gen>/Gfi1<+> PMID:22393124
- Gm36723 (predicted gene, 36723): Gm36723<em1Flv>/Gm36723<em1Flv> PMID:28930659
- Gzmb (granzyme B): Gzmb<tm1Ley>/Gzmb<tm1Ley> PMID:17919943
- Hps1 (HPS1, biogenesis of lysosomal organelles complex 3 subunit 1): Hps1<ep>/Hps1<ep> PMID:7089489
- Icos (inducible T cell co-stimulator): Icos<tm1Tkan>/Icos<tm1Tkan> PMID:15629449
- Ifnar1 (interferon (alpha and beta) receptor 1): Ifnar1<tm1Agt>/Ifnar1<tm1Agt> PMID:12370359
- Ifng (interferon gamma): Ifng<tm1Ts>/Ifng<tm1Ts> PMID:8456300; Ifng<tm1Ts>/Ifng<tm1Ts> PMID:9653090
- Il12a (interleukin 12a): Il12a<tm1Jm>/Il12a<tm1Jm> PMID:18656388; Il12a<tm1Cab>/Il12a<tm1Cab> PMID:12370359
- Il12b (interleukin 12b): Il12b<tm1Jm>/Il12b<tm1Jm> PMID:17351619
- Il12rb2 (interleukin 12 receptor, beta 2): Il12rb2<tm1Jm>/Il12rb2<tm1Jm> PMID:11086056
- Il15ra (interleukin 15 receptor, alpha chain): Il15ra<tm1Ama>/Il15ra<tm1Ama> PMID:14607906
- Il21r (interleukin 21 receptor): Il21r<tm1Day>/Il21r<tm1Day> PMID:11970879
- Irak4 (interleukin-1 receptor-associated kinase 4): Irak4<tm1Yeh>/Irak4<tm1Yeh> PMID:11923871
- Kctd9 (potassium channel tetramerisation domain containing 9): Kctd9<em1Beij>/Kctd9<em1Beij> PMID:31024568
- Klrb1b (killer cell lectin-like receptor subfamily B member 1B): Klrb1b<tm1.1Apma>/Klrb1b<tm1.1Apma> PMID:25612621
- Klrk1 (killer cell lectin-like receptor subfamily K, member 1): Klrk1<tm1.1Bpol>/Klrk1<tm1.1Bpol> PMID:19631564
- Lag3 (lymphocyte-activation gene 3): Lag3<tm1Doi>/Lag3<tm1Doi> PMID:8602528
- Lcp2 (lymphocyte cytosolic protein 2): Lcp2<m1Khoe>/Lcp2<m1Khoe> PMID:23162753
- Lgmn (legumain): Lgmn<tm1Ihn>/Lgmn<tm1Ihn> PMID:19106291
- Lrba (LPS-responsive beige-like anchor): Lrba<Gt(OST69142)Lex>/Lrba<Gt(OST69142)Lex> PMID:27824136
- Lyst (lysosomal trafficking regulator): Lyst<bg>/Lyst<bg> PMID:7089489; Lyst<bg-Btlr>/Lyst<bg-Btlr>; Lyst<bg-2Btlr>/Lyst<bg-2Btlr>
- Myc (Myc proto-oncogene, bHLH transcription factor): Myc<tm1Atp>/Myc<+> PMID:16449532
- Myd88 (myeloid differentiation primary response gene 88): Myd88<tm1Aki>/Myd88<tm1Aki> PMID:14993594; Myd88<tm1Aki>/Myd88<tm1Aki> PMID:18656388
- Ncr1 (natural cytotoxicity triggering receptor 1): Ncr1<noe>/Ncr1<noe> PMID:22267813; Ncr1<tm1.1(icre)Viv>/Ncr1<tm1.1(icre)Viv> PMID:22267813
- Nfkbid (nuclear factor of kappa light polypeptide gene enhancer in B cells inhibitor, delta): Nfkbid<tm1Clay>/Nfkbid<tm1Clay> PMID:17641034
- Npc2 (NPC intracellular cholesterol transporter 2): Npc2<tm1Plob>/Npc2<tm1Plob> PMID:17389239
- Oca2 (oculocutaneous albinism II): Oca2<p-3Btlr>/Oca2<p-3Btlr>
- Plcg2 (phospholipase C, gamma 2): Plcg2<tm1.1Kuro>/Plcg2<tm1.1Kuro> PMID:22683124
- Ppp3cb (protein phosphatase 3, catalytic subunit, beta isoform): Ppp3cb<M1Btlr>/Ppp3cb<M1Btlr>; Ppp3cb<M1Btlr>/Ppp3cb<+>; Ppp3cb<m2Btlr>/Ppp3cb<m2Btlr>
- Prf1 (perforin 1 (pore forming protein)): Prf1<tm1Sdz>/Prf1<tm1Sdz> PMID:16116214; Prf1<tm1Tsc>/Prf1<tm1Tsc> PMID:17919943
- Prkdc (protein kinase, DNA activated, catalytic polypeptide): Prkdc<scid>/Prkdc<scid> PMID:8806787; Prkdc<scid>/Prkdc<scid> PMID:9834083
- Ptprc (protein tyrosine phosphatase receptor type C): Ptprc<tm1Tyb>/Ptprc<tm1Tyb> PMID:15867094; Ptprc<tm1Mak>/Ptprc<tm1Mak> PMID:16627620
- S1pr5 (sphingosine-1-phosphate receptor 5): S1pr5<tm1Club>/S1pr5<tm1Club> PMID:21911833
- Sh2d1a (SH2 domain containing 1A): Sh2d1a<tm1Pls>/Sh2d1a<tm1Pls> PMID:22683124; Sh2d1a<tm1Vei>/Sh2d1a<tm1Vei> PMID:22683124
- Sh2d1b1 (SH2 domain containing 1B1): Sh2d1b1<tm3Vei>/Sh2d1b1<tm3Vei> PMID:22683124
- Stat1 (signal transducer and activator of transcription 1): Stat1<tm1Dlv>/Stat1<tm1Dlv> PMID:12370359
- Stat4 (signal transducer and activator of transcription 4): Stat4<tm1Gru>/Stat4<tm1Gru> PMID:8700209; Stat4<tm1Jni>/Stat4<tm1Jni> PMID:12370359
- Tap2 (transporter 2, ATP-binding cassette, sub-family B (MDR/TAP)): Tap2<m1Btlr>/Tap2<m1Btlr>
- Tapbp (TAP binding protein): Tapbp<tm1Gjh>/Tapbp<tm1Gjh> PMID:10973281
- Tbx21 (T-box 21): Tbx21<tm1Glm>/Tbx21<tm1Glm> PMID:11786644; Tbx21<tm1Glm>/Tbx21<+> PMID:11786644
- Ticam1 (TIR domain containing adaptor molecule 1): Ticam1<tm1Aki>/Ticam1<tm1Aki> PMID:21760953
- Tlr3 (toll-like receptor 3): Tlr3<tm1Flv>/Tlr3<tm1Flv> PMID:14993594
- Tlr9 (toll-like receptor 9): Tlr9<M1Btlr>/Tlr9<M1Btlr> PMID:14993594
- Txnip (thioredoxin interacting protein): Txnip<tm1Yu>/Txnip<tm1Yu> PMID:15723808
- Unc13d (unc-13 homolog D): Unc13d<Jinx>/Unc13d<Jinx> PMID:17420270
- Xpa (xeroderma pigmentosum, complementation group A): Xpa<tm1Tnka>/Xpa<tm1Tnka> PMID:10383746

Further genes annotated to more specific terms (43):
Cd226 Cd44 Clnk Dtnbp1 Fcgr3 Foxq1 H2-M3 Hcst Ifnar2 Ifngr1 Ikzf1 Il15 Il18 Il18r1 Il2 Il2rg Inpp5d Irf1 Itgal Itgb2 Klra1 Klra15 Klre1 Lmbr1l Ltbr
Map3k8 Nfil3 Prdx1 Rab27a Rac2 Rag1 Rag2 Rhbdd3 Rnf19b Sh2d1b2 Slamf7 Snrnp40 Stat5a Stat5b Stx11 Tnfsf10 Tyrobp Vav1

Identifier: MP:0010766
Synonyms: abnormal natural killer cell physiology; dysfunctional NK cells; natural killer cell dysfunction; NK cell dysfunction
Parent terms: is a abnormal innate immunity; is a abnormal lymphocyte physiology
Child terms with annotated genes: abnormal uterine NK cell physiology (2); abnormal natural killer cell mediated cytotoxicity (73)
